Organism: Aspergillus nidulans FGSC A4
Source: Gene Ontology annotations
Aspect: molecular function
Evidence codes: IEA electronic annotation

Genes annotated directly (3):
- ANIA_00245 (protein engA): enables, IEA
- ANIA_03883 (glycoside hydrolase family 16 protein): enables, IEA
- xgeA (putative endoglucanase): enables, IEA

GO term: endo-1,3(4)-beta-glucanase activity
Catalysis of the endohydrolysis of (1->3)- or (1->4)-linkages in beta-D-glucans when the glucose residue whose reducing group is involved in the linkage to be hydrolyzed is itself substituted at C-3. Substrates include laminarin, lichenin and cereal D-glucans.
Identifier: GO:0052861
Parent terms: is a beta-glucanase activity
